microRNA set: Toll-like receptor 2 binding (GO:0035663)
Species: Mus musculus
Database: miEAA, GO Annotations indirect mature

microRNAs (20):
- mmu-miR-129-1-3p
- mmu-miR-5627-5p
- mmu-miR-362-3p
- mmu-miR-1896
- mmu-miR-466q
- mmu-miR-129-5p
- mmu-miR-465c-5p
- mmu-miR-669c-3p
- mmu-miR-329-3p
- mmu-miR-466f-3p
- mmu-miR-3064-5p
- mmu-miR-129-2-3p
- mmu-miR-7017-5p
- mmu-miR-465a-5p
- mmu-miR-467f
- mmu-miR-3085-3p
- mmu-miR-465b-5p
- mmu-miR-342-3p
- mmu-miR-433-3p
- mmu-miR-877-5p
